Organism: Homo sapiens
Source: Probes & Drugs

Targets (4):
- AVPR1B (arginine vasopressin receptor 1B): cellular pActivity 8.72
- AVPR1A (arginine vasopressin receptor 1A): biochemical pActivity 5.04
- AVPR2 (arginine vasopressin receptor 2): biochemical pActivity 6.22
- OXTR (oxytocin receptor): biochemical pActivity 6.48; cellular pActivity 6.23

Compound: D[Cha4,Lys8]VP
